Transcription factor: PKNOX1 (PBX/knotted 1 homeobox 1) (part 3 of 3)
Species: Homo sapiens
Database: UniBind robust binding sites
Method: ChIP-seq peaks with a well-placed motif match, within 1000 bases of a transcription start site; from most of the collection's experiments

Genes with a site, most supported first, continued:
SRP68, PRPSAP1, SNORD1B, MXRA7, AC005837.4, AC016168.4, AC111182.2, TK1, AFMID, PGS1, SCAT1, CYTH1, AC022966.1, CBX4, CARD14, AC110285.5, BAHCC1, SLC25A10, MCRIP1, ARHGDIA, ANAPC11, ALYREF, ASPSCR1, LRRC45, CENPX,
ENSG00000279744, ENSG00000265136, AC144831.1, ENSG00000288807, RNU1-109P, ENSG00000264150, ENSG00000266373, ARHGAP28, AP005899.1, ANKRD12, AP005271.1, ENSG00000267773, ENSG00000267165, GNAL, AP005137.2, ROCK1, AC015878.2, GREB1L, MIR320C1, ABHD3, ENSG00000265758, RNU6-702P, AC027449.1, SLC35D4, LAMA3,
RNU6-435P, AC018697.1, ZNF521, AQP4, AQP4-AS1, AC074237.1, ENSG00000265888, TRAPPC8, MAPRE2, INO80C, ENSG00000267140, ENSG00000289891, LOC101927879, MIR924HG, LINC01477, ENSG00000279034, ENSG00000280365, SIGLEC15, C18orf32, AC100778.2, MBD1, CXXC1, MRO, ME2, ENSG00000289868,
RAB27B, AC100847.1, ENSG00000267396, RNU6-219P, SEC11C, PHLPP1, VPS4B, DOK6, ENSG00000266304, ENSG00000288828, ZNF407-AS1, AC010641.2, POLRMT, AZU1, CFD, KISS1R, AC005379.1, ABCA7, ENSG00000279753, UQCR11, ENSG00000267059, REXO1, DOT1L-AS1, SPPL2B, LSM7,
LMNB2, AC006538.3, ZNF555, LOC100419704, ZNF57, NCLN, DOHH, ENSG00000252408, CACTIN-AS1, AC004637.1, DAPK3, CREB3L3, EBI3, YJU2, ENSG00000280247, SH3GL1, ENSG00000267408, UHRF1, TINCR, ENSG00000233270, HSD11B1L, MICOS13, RPL36, ENSG00000289543, FUT5,
KHSRP, TNFSF9, ENSG00000268742, RPL7P50, C3, TRIP10, GPR108, MIR6791, SH2D3A, MAP2K7, AC010336.1, SNAPC2, ELAVL1, ENSG00000289255, MARCHF2, MUC16, ZNF317, OR7D2, OLFM2, MRPL4, ICAM1, ENSG00000266978, ENSG00000167807, FDX2, RNU7-140P,
SLC44A2, DNM2, MIR638, CNN1, ENSG00000249840, ZNF439, ZNF844, ENSG00000214189, ENSG00000290812, MIR5684, PRDX2, THSD8, GCDH, DAND5, TRMT1, NACC1, STX10, IER2, C19orf67, AC011509.1, AC011509.2, ENSG00000266913, PKN1, CASP14, SYDE1,
EPHX3, WIZ, CYP4F8, AC093072.1, OR10H1, FAM32A, SIN3B, MVB12A, MAP1S, SLC5A5, ENSG00000279617, ARRDC2, LSM4, PGPEP1, GDF15, ELL, UPF1, ARMC6, SLC25A42, TMEM161A, SUGP1, MAU2, AC092067.1, TSSK6, NDUFA13,
ENSG00000258674, AC011477.9, ZNF486, ZNF826P, ZNF43, ZNF98, AC011516.1, ZNF728, ENSG00000269837, AC020905.1, AC005381.1, LOC124904682, UQCRFS1, UQCRFS1-DT, ZNF536, ENSG00000267662, AC011518.1, DPY19L3, DPY19L3-DT, CEP89, FAAP24, AC008738.1, KCTD15, UBA2, LOC124904695,
ZNF302, SCGB2B2, ENSG00000279329, ENSG00000271109, SCN1B, HPN, FXYD3, LGI4, USF2, KRTDAP, TMEM147, TMEM147-AS1, AD000090.1, PMIS2, LINC01766, ETV2, COX6B1, TYMSP2, ZBTB32, U2AF1L4, ENSG00000267120, HSPB6, PROSER3, KIRREL2, WDR62,
THAP8, ENSG00000279504, TBCB, CAPNS1, ZNF829, ZNF568, ZNF420, AC010632.1, ZNF585A, ZNF540, ZNF571-AS1, TSLIG3C, MAP4K1-AS1, FBXO27, ENSG00000290031, SAMD4B, AC011445.2, PAF1, MED29, ZFP36, PSMC4, ENSG00000268975, CEACAM21, AC243960.1, ZNF574,
ENSG00000289115, POU2F2, PAFAH1B3, PRR19, ENSG00000213904, PHLDB3, CADM4, ZNF225-AS1, ZNF233, ENSG00000224366, MIR4531, ENSG00000236807, LOC124900431, AC092306.1, GEMIN7, KLC3, OPA3, EML2-AS1, SIX5, DMWD, GNG8, ENSG00000279161, DACT3-AS1, ARHGAP35, NPAS1,
MIR3190, MIR3191, ELSPBP1, CARD8-AS1, LMTK3, SULT2B1, SPHK2, IZUMO1, HSD17B14, NUCB1-AS1, BAX, LIN7B, BCL2L12, IRF3, AP2A1, LOC105372435, FUZ, PTOV1, PTOV1-AS1, MIR4751, NR1H2, ENSG00000279676, KLK11, KLK12, KLK14,
ENSG00000267990, CD33, ETFB, AC008750.5, ENSG00000269580, RPL9P33, HAS1, FPR3, FPR1, ZNF613, ZNF616, ZNF83, LOC122539214, ZNF320, ZNF761, TPM3P9, ENSG00000270347, MYADM, ENSG00000228323, CACNG8, MIR935, CACNG6, OSCAR, CNOT3, LILRP2,
PPP1R12C, AC010327.8, TNNI3, ENSG00000267110, BRSK1, ZNF581, ZNF580, ZNF444, ZSCAN5A, ZSCAN5A-AS1, ZNF583, ZNF416, ZNF551, ENSG00000269026, ZNF8-ERVK3-1, ZNF8-DT, ZNF8, A1BG-AS1, RPS5, MIR4754, LINC01875, ENSG00000223751, LINC01115, AC144450.1, TRAPPC12,
ENSG00000225234, ADI1, LOC124907725, ENSG00000235665, ENSG00000236790, AC104794.5, LINC00570, GREB1, MIR3681HG, LOC105373440, DDX1, SMC6, GEN1, AC023137.1, HS1BP3-IT1, WDCP, ENSG00000232963, NCOA1, DNAJC27, DNAJC27-AS1, AC013267.2, ENSG00000217643, ASXL2, SELENOI, ADGRF3,
CENPA, AC013472.2, TMEM214, AC013403.2, DNAJC5G, KRTCAP3, SPATA31H1, MRPL33, ENSG00000227938, RNA5SP89, CAPN13, KRT18P52, ENSG00000242272, AL121655.1, YIPF4, BIRC6, PRKD3, LINC03063, CYP1B1, CYP1B1-AS1, RPL7P12, ENSG00000213594, ATL2, LINC02613, HNRNPLL,
GALM, SOS1, MAP4K3, MAP4K3-DT, LINC02898, VDAC1P13, PREPL, AC009236.1, ENSG00000228481, LINC02583, LOC124906002, ENSG00000284608, ENSG00000273269, AC073283.2, GTF2A1L, CHAC2, AC008280.3, SPTBN1, ENSG00000289529, ENSG00000233891, RPL21P33, REL, REL-DT, LOC100422418, LOC107985767,
ENSG00000289855, AC107081.4, ENSG00000271657, MIR5192, AC093159.1, TMEM17, AC092567.1, ENSG00000223935, LINC02579, SERTAD2, RN7SL635P, ENSG00000230525, BMP10, PCBP1-AS1, LINC01816, ADD2, DUSP11, DGUOK-AS1, ENSG00000234521, LOXL3, LINC01291, MIR5000, MRPL19, ENSG00000226247, RETSAT,
ELMOD3, SH2D6, FOXI3, MRPS5, FAHD2A, AC012307.1, TMEM127, CIAO1, SNRNP200, CNNM4, ANKRD36, AC092675.1, CRACDL, MITD1, MRPL30, TXNDC9, EIF5B, ENSG00000281162, LOC124908058, ENSG00000233639, ROSSALIND, TSLIG2, ENSG00000272994, NCK2, ENSG00000271284,
ENSG00000233707, BUB1, LOC105373554, ENSG00000227992, MIR4435-2HG, CKAP2L, IL37, ENSG00000234997, NIFK, LINC01823, MAP3K2, MAP3K2-DT, LIMS2, GPR17, AMMECR1L, CCDC74B, ENSG00000223349, ENSG00000290700, CCDC74A, AC097532.2, AC097532.3, MGAT5, ZRANB3, LCT-AS1, MANEALP1,
HNMT, LRP1B, ZEB2, ENSG00000273537, ENSG00000277444, ENSG00000232606, ENSG00000287115, ENSG00000268580, TEX41, ACVR2A, MBD5, STAM2, AC079790.2, NR4A2, GALNT5, ACVR1, TANK, ENSG00000224467, DPP4, SCN1A, ENSG00000236107, CERS6, MIR4774, NOSTRIN, UBE2V1P6,
ENSG00000275414, AC007405.4, ITGA6, AC078883.2, SP3, ENSG00000289296, LINC01960, CHN1, HOXD11, HOXD9, HOXD8, AC009336.1, LINC01116, ENSG00000237053, AC092162.2, AC074286.1, AC079305.1, LOC124906145, PRKRA, PJVK, FKBP7, PLEKHA3, ZNF385B, CWC22, PDE1A,
ZC3H15, ZSWIM2, COL5A2, ASNSD1, ASDURF, ENSG00000286165, MSTN, INPP1, AC006460.1, AC005540.1, STAT1, STAT4, MYO1B, MYO1B-AS1, RNU6-169P, HECW2-AS1, MOB4, BOLL, C2orf69, LOC101927687, KCTD18, ORC2, ENSG00000183308, CFLAR, CASP10,
RPL13AP12, NBEAL1, ENSG00000225216, RPL27P8, INO80D, ENSG00000227946, CMKLR2, ENSG00000237892, MIR1302-4, RNU6-360P, LOC105373854, ENSG00000228111, MAP2, CPS1-IT1, LINC01963, SMARCAL1, ENSG00000235042, IGFBP5, ENSG00000233143, TNS1, AAMP, USP37, CNOT9, PLCD4, RNF25,
STK36, TTLL4, CYP27A1, ENSG00000236445, AC068946.3, MIR153-1, GMPPA, AC053503.5, INHA, OBSL1, AC093083.1, ENSG00000233868, ENSG00000233751, ACSL3, ENSG00000234193, MRPL44, FBXO36, SP140L, ENSG00000279964, ENSG00000230385, AC017104.6, AC064874.1, SCLY, HES6, COPS9,
ANKMY1, AC124862.1, MAB21L4, FARP2, LINC03100, ENSG00000291147, ZCCHC3, NRSN2, SRXN1, SNPH, RPL19P1, PTPRA, GNRH2, AP5S1, PANK2, ENSG00000229539, SMOX, RPS4XP2, AL121890.5, TMEM230, LINC00658, LOC124904863, LINC00654, SHLD1, PLCB4,
SNAP25, SNAP25-AS1, MKKS, SLX4IP, LOC101929413, ENSG00000271298, BTBD3, MACROD2, ENSG00000273998, AL049794.2, ENSG00000226229, AL121892.1, BFSP1, DSTN, RRBP1, DTD1, ENSG00000232675, RIN2, AL121761.1, AL049648.1, ENSG00000233492, ENSG00000230400, LOC124904963, GZF1, VSX1,
ZNF337, ENSG00000175170, FAM182A, AL078587.1, AL078587.2, AL121762.1, LOC107985433, DEFB123, REM1, DEFB124, MIR3193, BCL2L1-AS1, ABALON, FOXS1, ENSG00000226239, LOC101929698, BPIFA4P, CDK5RAP1, ENSG00000288878, AL035458.2, NCOA6, LOC124900460, EDEM2, RNA5SP483, ENSG00000261582,
RPL37P1, LOC124904972, SCAND1, AAR2, TLDC2, GHRH, ENSG00000235044, VSTM2L, TTI1, RPRD1B, AL031651.1, TGM2, PPP1R16B, ENSG00000223864, ZHX3, SRSF6, ENSG00000288000, IFT52, Z98752.4, MIR3646, TTPAL, RIMS4, UBE2C, SLC12A5, SLC12A5-AS1,
SLC35H1, LOC124904917, AL133520.1, ENSG00000224565, ENSG00000234967, ENSG00000237423, AL137078.2, KCNB1, CEBPB-AS1, LINC01270, PARD6B, DPM1, MOCS3, SALL4, LINC01524, TSHZ2, ZNF217, PFDN4, AL109829.1, AURKA, CSTF1, CASS4, TFAP2C, AL157414.1, RBM38,
ENSG00000218018, AL109955.2, AL354984.1, AL132655.3, GNAS, ENSG00000289236, ADRM1, ENSG00000275437, AL499627.2, BX640514.1, ENSG00000273812, ENSG00000289634, ENSG00000232121, ENSG00000233838, DIDO1, ENSG00000125514, LINC01056, BIRC7, MIR3196, ENSG00000226390, AL121829.2, STMN3, PCMTD2, ENSG00000286146, LOC105377134,
RNA5SP488, ABCC13, SAMSN1, LOC105372738, AF127577.3, AJ009632.2, USP25, AP001172.1, MIR125B2, ENSG00000226580, AP000431.2, ENSG00000226043, LINC00515, ENSG00000227054, ATP5PF, LTN1, LINC00189, KRTAP19-1, KRTAP21-3, TIAM1-AS1, ENSG00000234107, ENSG00000252045, ENSG00000238220, SYNJ1, PAXBP1-AS1,
IFNAR1, ITSN1, CRYZL1, LINC00160, ENSG00000159216, VPS26C, AP001412.1, KCNJ6, DSCR4, DSCR8, LOC101928398, ENSG00000205622, HMGN1, GET1, DSCAM-AS1, PRDM15, C2CD2, ENSG00000289322, RSPH1, RSPH1-DT, LINC01679, PDXK, RNU6-859P, TRAPPC10, CFAP410,
AP001062.2, ENSG00000287088, KRTAP10-5, KRTAP10-10, LINC00163, PICSAR, ENSG00000288842, ENSG00000289511, IL17RA, ENSG00000229492, BCL2L13, ENSG00000231086, MRPL40, UFD1, CDC45, RPL8P5, COMT, LINC02891, LINC00896, AC007731.3, P2RX6, ENSG00000284130, TUBA3GP, YPEL1, ENSG00000228161,
ENSG00000253126, ENSG00000224144, ZNF280B, IGLV2-8, MIR650, ENSG00000237127, IGLV3-7, IGLV3-6, RSPH14, RAB36, AP000345.3, IGLL1, MMP11, SNRPD3, GGT1, GRK3, GRK3-AS1, AL020994.1, RN7SL757P, GAS2L1, MTMR3, LOC105372988, ENSG00000248751, RNU6-564P, AC004832.4,
AC004832.5, ENSG00000214161, SEC14L4, PES1, TCN2, RPL13AP26, SMTN, SELENOM, LIMK2, EIF4ENIF1, LINC01399, APOL6, RBFOX2, ENSG00000201078, ENSG00000235237, IL2RB, SSTR3, CDC42EP1, TRIOBP, H1-0, MGAT3-AS1, RPS19BP1, SACK1F, ST13, RBX1,
PHF5A, ENSG00000184068, SREBF2, Z99716.1, RRP7A, POLDIP3, Z93241.1, RNU12, CYB5R3, MCAT, EFCAB6, EFCAB6-DT, PARVB, LINC01656, NUP50, NUP50-DT, MIR3619, CDPF1, ENSG00000289858, TRMU, ENSG00000288540, MLC1, AL034546.1, MOV10L1, SELENOO,
TRABD-AS1, NCAPH2, LMF2, U62317.2, SCO2, SYCE3, CRBN, AC023483.1, EGOT, ENSG00000275981, LOC124906209, LOC105376944, GRM7, CAV3, SRGAP3, SRGAP3-AS4, AC022382.2, VHL, GHRL, HRH1, RPL13AP27, VGLL4, AC022001.2, PPARG, MKRN2,
NUP210, ENSG00000238138, ENSG00000228242, ENSG00000290044, ANKRD28, DPH3, SATB1, ZNF385D-AS2, UBE2E1, NKIRAS1, THRB, EIF3KP2, SLC4A7, LINC01981, CNOT10, PDCD6IP, PDCD6IP-DT, ACAA1, SLC22A14, XYLB, SCN5A, GORASP1, ENSG00000284669, LOC105377035, ZNF619,
LOC105377043, VIPR1, SS18L2, SEC22C, ENSG00000289558, ENSG00000227245, ZNF852, KIAA1143, KIF15, ENSG00000232455, SACM1L, ENSG00000230530, LZTFL1, FYCO1, CCR5, SETD2, ENSG00000227398, SCAP, MAP4, CDC25A, COL7A1, CELSR3, ENSG00000228350, IP6K2, MIR4271,
NICN1, ENSG00000283189, GMPPB, MON1A, SEMA3B, TUSC2, AC096920.1, PARP3, ENSG00000280422, ABHD14B, ACY1, ARHGEF3, IL17RD, APPL1, HESX1, DNASE1L3, AC098479.1, KCTD6, AC116036.2, FAM3D, THOC7, PRICKLE2-AS3, KBTBD8, AC020655.1, RN7SL418P,
SAMMSON, ENSG00000270562, EIF4E3, AC134508.2, RNU6-1270P, PDZRN3, PDZRN3-AS1, RN7SL751P, RN7SKP284, CHMP2B, MIR4795, HTR1F, C3orf38, AC109129.1, ARL6, RIOX2, TMEM45A, ADGRG7, TRMT10C, NFKBIZ, ENSG00000241754, AC117435.1, ENSG00000242759, CIP2A, DZIP3,
ENSG00000244720, ENSG00000240766, C3orf52, CCDC80, RMP64, NEPRO-AS1, LINC02044, BOC, ATP6V1A, AC108693.2, ZBTB20, AC026341.1, ENSG00000288896, GSK3B, GSK3B-DT, BTNL12P, HGD, GOLGB1, ENSG00000288868, PARP9, DTX3L, SLC49A4, HSPBAP1, ADCY5, HACD2,
ENSG00000239523, LINC02614, KLF15, AC080005.1, RPN1, ENSG00000242992, ENSG00000290241, AC108673.3, CNBP, LOC105374101, IFT122, ENSG00000250129, CPNE4, ENSG00000251011, ENSG00000214289, PCCB, STAG1, STAG1-DT, ARMC8, LOC124909439, MRPS22, ZBTB38, LRRC78P, TPT1P3, GRK7,
PAQR9, PAQR9-AS1, ZIC1, AGTR1, CP, ENSG00000242791, SELENOT, AC026347.1, DHX36, MME, AC104831.1, PLCH1, KCNAB1-AS1, SSR3, TIPARP, LINC00881, ENSG00000289409, RSRC1, RPS12P7, AC080013.3, IFT80, ENSG00000244009, SPTSSB, SLITRK3, BCHE,
PDCD10, SERPINI1, ENSG00000206120, MECOM, LRRC31, PHC3, SKIL, NAP1L5P1, ENSG00000289417, NLGN1-AS1, AC008180.2, TBL1XR1, AC117465.1, LINC02015, AC007953.1, KCNMB2, PIK3CA, PIK3CA-DT, ACTL6A, SOX2, ENSG00000289435, ENSG00000278026, DCUN1D1, B3GNT5, KLHL6,
DVL3, ABCF3, MIR1224, EIF4G1, EPHB3, LIPH, DGKG, ENSG00000226652, RFC4, AC112907.1, ST6GAL1, OSTN, OPA1, EEF1A1P23, ATP13A3, ENSG00000233058, LSG1, ACAP2, RPL24P6, APOD, TNK2, ENSG00000224614, TFRC, ZDHHC19, SLC51A,
RN7SL738P, UBXN7-AS1, ENSG00000232065, ENSG00000286870, AC092574.2, TMEM175, GAK, FGFRL1, MAEA, FGFR3, ASPNAT, ZFYVE28, AL645924.1, STK32B, BLOC1S4, TBC1D14, TADA2B, CFAP184, GRPEL1, MIR4798, WDR1, RAF1P1, ENSG00000250634, CC2D2A, NACAP5,
SLIT2, MTCYBP43, ENSG00000261761, AL136537.1, SMIM14, SMIM14-DT, ENSG00000205794, APBB2, LIMCH1, AC108050.1, AC105389.1, RNU6-746P, EXOC1L, AASDH, ENSG00000269921, REST, AC013724.1, AC107396.1, ENSG00000288567, UBA6, UBA6-DT, TMPRSS11F, UGT2B15, LOC100422189, UGT2B11,
AMBN, RNU6-784P, RNU6-520P, RUFY3, GC, RASSF6, ENSG00000250339, PF4, CXCL3, PPBPP2, CXCL2, ENSG00000289241, ODAPH, NUP54, ENSG00000286074, STBD1, ENSG00000289515, AC107072.1, ENSG00000233860, CCNI, ENSG00000289496, ENSG00000239793, FGF5, PRKG2, PRKG2-AS1,
MIR575, SEC31A, THAP9, THAP9-AS1, LIN54, COPS4, AC073840.1, NKX6-1, ENSG00000288563, CCSER1, ENSG00000214559, ENSG00000249055, METAP1, DAPP1, LAMTOR3, ENSG00000251309, ENSG00000248161, NFKB1, SLC9B1, AC004053.1, TET2, ENSG00000251586, GIMD1, CASP6, ELOVL6,
ENSG00000288913, ZGRF1, LARP7, ENSG00000220924, NDST4, AC093765.4, FABP2, GTF2IP12, ENSG00000291203, AC025741.1, CCNA2, RN7SL335P, BLTP1, FAT4, HSPA4L, AC078850.2, ENSG00000248958, ENSG00000280059, AARS1P1, PCDH10, PCDH10-DT, PES1P1, AC015631.1, LOC124900883, LINC02172,
ENSG00000280352, SLC7A11, NOCT, ENSG00000290022, SCOC, ENSG00000196951, RNF150, GUSBP5, ENSG00000285783, RN7SKP235, MIR7849, SLC10A7, ENSG00000279376, LRBA, RPS3A, RN7SL446P, FBXW7, AC023424.3, TMEM154, RNU6-1196P, RBM46, RBM46-AS1, GUCY1A1, GUCY1B1, GASK1B,
SMIM31, LOC391713, MSMO1, CPE, AC080079.2, CBR4, ENSG00000251445, AC093849.1, ASB5, SPCS3, SPCS3-AS1, ENSG00000289149, DCTD, ENSG00000271538, CASP3, PRIMPOL, MIR3945HG, TLR3, TRIML2, ENSG00000279908, LOC124901165, AC126768.3, IRX2, ENSG00000186493, LINC02236,
CFAP90, AC027335.1, SEMA5A, SNHG18, LINC02221, MARCHF6-DT, ROPN1L, ENSG00000250600, LINC01513, MIR6131, DAP, DAP-DT, LINC02217, CDH9, ENSG00000249360, C1QTNF3, NADK2, SLC1A3, NIPBL-DT, ENSG00000248587, EGFLAM-AS4, ENSG00000250629, RICTOR, ENSG00000289196, FYB1,
C9, ENSG00000265421, ENSG00000280159, MIR449C, PLPP1, SLC38A9, ANKRD55-AS1, AC022431.1, MIER3, ENSG00000248884, LOC124900198, KGD4, CDK7, AC008972.1, LOC340090, ANKRA2, UTP15, HMGCR, AC008897.2, SV2C, ENSG00000248127, IQGAP2, IQGAP2-AS1, AC108482.1, AC108482.2,
JMY, CMYA5, ZFYVE16, ENSG00000289317, ENSG00000248192, ST13P12, AC099554.1, ADGRV1, AC026780.1, ENSG00000278905, SLF1, KIAA0825, AC025766.1, ST8SIA4, ENSG00000289912, PAM, GIN1, PPIP5K2, FBXL17, ENSG00000286503, RNU6-47P, MCC, TRIM36, COMMD10, AC113398.2,
ENSG00000249950, GRAMD2B, RNU6-752P, C5orf63, ENSG00000279446, MIR4633, ACSL6, MIR6830, ZCCHC10, ENSG00000287054, AC005355.1, TGFBI, VTRNA2-1, Vault-3, MYOT, SIL1, ENSG00000280987, SNHG4, STING1, UBE2D2, PSD2-AS1, ENSG00000254363, WDR55, PCDHGC3, SPRY4,
LINC01844, FGF1, ARHGAP26, SPINK7, SH3TC2, MIR584, SH3TC2-DT, CSNK1A1, SLC26A2, RPL7P1, SLC6A7, CAMK2A, RPS14, ENSG00000254333, SYNPO, GM2A, SAP30L, SAP30L-AS1, MIR3141, MIR1303, HAVCR1, CYFIP2, ENSG00000253653, AC008676.1, ENSG00000253630,
AC136424.2, RNF145, AC134043.2, MAT2B, ENSG00000253660, AC011369.1, ENSG00000253966, LOC105377727, AC008429.3, ATP6V0E1, ENSG00000254328, AC008632.1, LINC01484, ENSG00000253244, LINC01411, KIAA1191, MXD3, B4GALT7, AC106795.5, AC136628.1, CANX, MAML1, RASGEF1C, MAPK9, MAPK9-DT,
MGAT1, ENSG00000250900, TRIM41, MIR4638, AL033381.1, MYLK4, NQO2-AS1, TGILR, RPS25P7, AL138831.2, ENSG00000288904, ENSG00000260239, LYRM4-AS1, ENSG00000287497, ENSG00000288860, AL158817.1, ENSG00000203498, SSR1, TXNDC5, LOC105374910, SLC35B3, TFAP2A-AS2, MIR5689HG, AL138885.2, AL138885.3,
SMIM13, ERVFRD-1, PAGE4P1, AL445430.2, AL157373.2, PHACTR1, LOC100130357, MCUR1, ENSG00000285639, RNU6-522P, STMND1, NUP153, ENSG00000272269, KDM1B, KIAA0319, SLC17A1, H4C2, H4C3, H2AC6, H2BC5, ENSG00000289117, ENSG00000291338, ENSG00000216331, H3C6, H2AC9P,
H1-3, H4C8, ENSG00000289447, BTN3A2, BTN2A3P, BTN2A1, BTN1A1P1, H2BC11, GPR89P, LOC100131289, OR2W4P, AL358933.1, ZSCAN16-AS1, ENSG00000286819, Z98745.2, ZDHHC20P1, AL645939.4, AL645939.5, ENSG00000176998, POLR1H, POLR1HASP, ENSG00000278773, PPP1R11, DDR1, SFTA2,
HSPA1A, HSPA1L, SNORD48, SNHG32, NEU1, HLA-DRB6, TAP2, AL645941.1, RPL32P1, HLA-DPA1, HCG25, ENSG00000289975, VPS52, RPS18, PFDN6, WDR46, MIR6834, PHF1, BAK1, ENSG00000233183, GRM4, ATP6V1FP1, LINC03135, LOC124900228, AL033519.5,
MIR5690, ENSG00000288747, CLPS, LHFPL5, BRPF3, DINOL, RNF8, BTBD9-AS1, DNAH8, TUBBP9, APOBEC2, AL365205.4, TAF8, C6orf132, GUCA1A, GUCA1B, RPL7L1, RN7SL403P, ENSG00000220614, VEGFA, AL136131.3, LINC03040, ENSG00000231881, TMEM63B, RCAN2,
RPL36P10, ENSG00000164393, RHAG, ENSG00000217527, SACK1B, DST, BAG2, ENSG00000226803, PTP4A1, AL135905.1, LOC128125822, ENSG00000262651, RNU7-66P, ENSG00000230910, ENSG00000219085, MIR30A, SDCBP2P1, EEF1A1, ENSG00000229862, SENP6, PHIP, AL356776.2, LINC02542, ME1, RIPPLY2,
AL139232.1, CGA, SLC35A1, LOC124901358, PNRC1, PM20D2, GABRR1, ANKRD6, MDN1, CASP8AP2, LOC644269, MTND4LP19, MTCO1P56, ENSG00000187472, GRIK2, ENSG00000287397, LIN28B, LIN28B-AS1, ENSG00000290011, PREP, ENSG00000286084, ATG5, QRSL1, LINC02532, MTRES1,
AFG1L, ENSG00000233908, DDO, CDK19, LOC101927664, LINC02541, MARCKS, NT5DC1, LOC124901385, AL050331.2, DSE, TSPYL4, TSPYL1, ENSG00000289871, SERINC1, PKIB, ENSG00000279114, SMPDL3A, RNF217, NCOA7, ARG1, LINC01013, TAAR9, TAAR8, TAAR6,
AL513524.1, TAAR2, VNN3P, VNN2, AL450270.1, AL596188.1, LINC03002, PDE7B, BCLAF1, LOC124901408, LOC124901409, NHSL1, LINC01625, ENSG00000288714, PHACTR2, ENSG00000217027, ENSG00000288551, AL138916.2, SAMD5, ENSG00000289045, GINM1, ULBP3, LOC124901527, RNY4P20, ENSG00000226193,
AL590867.1, ENSG00000275419, RPL31P29, ENSG00000205625, AL355297.2, MIR4466, TMEM242, ENSG00000271040, SNX9, SNX9-AS1, DYNLT1, MRPL18, TCP1, ENSG00000287656, AGPAT4, AL031121.3, QKI, AL450345.1, AL590302.1, CCR6, AL356123.1, AFDN, ENSG00000223485, AL078605.1, AC093627.7,
FAM20C, LOC105375118, PRKAR1B-AS1, DNAAF5, SUN1, UNCX, GNA12, SDK1, RNF216P1, FBXL18, RNF216, SNORA80D, AC004895.1, USP42, CYTH3, GRID2IP, ZDHHC4, INTS15, GLCCI1, NXPH1, ENSG00000213875, CRPPA-AS1, BZW2, LOC105375170, AHR,
MIR1302-6, HDAC9, LOC101927769, LINC01162, MIR1183, SNHG26, RPL12P10, RNU6-1103P, OSBPL3, ENSG00000234999, LINC03007, RPL23P7, SNX10, SKAP2, HOTAIRM1, ENSG00000274396, ENSG00000274864, ENSG00000276771, ENSG00000277694, HOXA2, ENSG00000253552, HOXA3, HOXA4, HOXA5, HOXA-AS3,
ENSG00000272801, ENSG00000273433, HOXA7, HOXA9, ENSG00000278020, ENSG00000213783, CREB5, FKBP14, GGCT, ENSG00000196295, AC005154.3, ENSG00000281039, AQP1, PDE1C, LSM5, LINC03013, SEPTIN7, SEPTIN7-DT, MATCAP2, POU6F2-AS1, ENSG00000226220, INHBA-AS1, RNU7-35P, MRPS24, URGCP,
URGCP-MRPS24, UBE2D4, SNHG15, FASTKD4, AC004870.4, FIGNL1, ENSG00000290114, EGFR-AS1, ENSG00000237799, LOC650226, ENSG00000234085, AC073210.3, ENSG00000152926, LINC00174, LOC100996437, RABGEF1, AC027644.3, ENSG00000289177, GTF2IRD1P1, CT66, AUTS2, FKBP6, TRIM50, BCL7B, MIR4284,
CLDN3, GTF2I, ENSG00000275121, GTF2IP1, SNORA14A, ENSG00000289059, YWHAG, DTX2P1-UPK3BP1-PMS2P11, LOC100421387, GNAI1, AC003988.1, LOC100420647, ENSG00000289996, SEMA3E, SEMA3A, ENSG00000235243, GRM3, TMEM243, CROT, TP53TG1, ENSG00000273623, ENSG00000276185, ABCB4, EEF1A1P28, ZNF804B,
STEAP1, ANKIB1, KRIT1, ENSG00000285953, ENSG00000289027, HEPACAM2, PON3, ENSG00000290101, PDK4, ENSG00000231170, SEM1, PTCD1, CPSF4, ZSCAN25, TRIM4, TAF6, LAMTOR4, ENSG00000288976, TFR2, GNB2, GIGYF1, ENSG00000232445, SH2B2, ALKBH4, LRWD1,
MIR5090, ENSG00000237606, ENSG00000242154, LOC105375440, AC004917.1, CBLL1, CBLL1-AS1, ENSG00000229626, LAMB4, DNAJB9, THAP5, IFRD1, LSMEM1, TMEM168, SAMTOR, FOXP2, MIR3666, ENSG00000279086, ENSG00000235945, ENSG00000275359, ENSG00000277583, ST7-AS2, ENSG00000275054, ANKRD7, TSPAN12,
ENSG00000224897, ZNF800, SND1-IT1, CALU, TSPAN33, UBE2H, ENSG00000244036, KLF14, LOC101928782, CALD1, TMEM140, MIR6509, WDR91, ENSG00000290805, ENSG00000271414, STMP1, ENSG00000289600, CREB3L2-AS1, RNU6-911P, KLRG2, TBXAS1, KDM7A, KDM7A-DT, SLC37A3, KEL,
TMEM139, AC006974.2, CUL1, EZH2, ZNF398, KRABD3, SSPOP, RARRES2, EIF2AP3, AOC1, NOS3, ATG9B, GBX1, ASB10, RHEB, PRKAG2, ENSG00000290095, ENSG00000217825, ENSG00000278998, EN2, EN2-DT, CNPY1, AC006967.2, UBE3C, DNAJB6,
ENSG00000285821, ENSG00000289418, NCAPG2, VIPR2, AF067845.5, MYOM2, AC245164.2, ENSG00000253853, MCPH1, MCPH1-DT, ENSG00000291048, RNU7-55P, ENSG00000248538, NEIL2, CTSB, ENSG00000284724, LINC00681, SGCZ, MICU3, ENSG00000289225, SLC7A2, CSGALNACT1, LZTS1, LOC124901902, AC037441.2,
TNFRSF10B, TNFRSF10B-AS1, CHILL1, LOC254896, ENSG00000284956, CHMP7, ENSG00000289357, AC011726.3, EPHX2, PBK, FBXO16, DCTN6, UBXN8, TEX15, AC068672.1, AC124067.1, LINC01605, AC124067.4, AC137579.1, RAB11FIP1, STAR, LINC03042, SFRP1, GPAT4, ENSG00000253133,
ANK1, ENSG00000271938, SLC20A2, ENSG00000286554, ENSG00000253330, AC044893.2, AC022034.4, ENSG00000244159, TGS1, TMEM68, MOS, LINC01602, AC022182.1, ENSG00000254119, NKAIN3, ENSG00000285971, AC084082.1, ENSG00000285655, ADHFE1, ENSG00000285791, AC009879.4, ENSG00000253623, MYBL1, ENSG00000245910, TCF24,
SLCO5A1, SLCO5A1-AS1, RNU1-101P, NCOA2, RDH10-AS1, AC027018.1, JPH1, GDAP1, MIR2052HG, CASC9, LOC102724858, ZFHX4-AS1, AC062004.1, ZC2HC1A, ENSG00000286675, ENSG00000253760, ZNF704, RALYL, WWP1, WWP1-AS1, AC037450.1, ENSG00000253553, LOC105375635, MIR4661, RUNX1T1,
PLEKHF2, AP003117.2, TSPYL5, MTDH, RPS23P1, POP1, RIDA, RPL19P14, ENSG00000229625, RGS22, ENSG00000253395, ENSG00000202360, AP001330.4, AP001330.1, RRM2B, ENSG00000246263, ENSG00000253633, KLF10, LOC101927245, ENSG00000253669, AZIN1, ENSG00000289653, ENSG00000250929, ENSG00000253477, RIMS2,
ENSG00000253454, AP000428.1, ANGPT1, EIF3E, PKHD1L1, SYBU, ENSG00000253434, EIF3H, UTP23, AC027419.2, MED30, SAMD12, ENSG00000281641, DSCC1, AC037486.1, DERL1, AC068228.3, SACK1A, ENSG00000253258, ATAD2, FER1L6-AS1, AC100871.2, ENSG00000253227, RN7SL329P, TRIB1,
ENSG00000253438, MIR1208, AC100822.1, ENSG00000254275, ENSG00000229140, GSDMC, KCNQ3, AF228727.1, TMEM71, ENSG00000283197, LOC124900268, PTK2, SLC45A4, LINC01300, ENSG00000253605, ADGRB1, ENSG00000232722, ENSG00000289477, LOC101928087, ENSG00000289411, THEM6, LNCOC1, ENSG00000253196, LY6S-AS1, TOP1MT,
PYCR3, MIR937, EPPK1, AC109322.1, MIR6847, CYC1, TSSK5P, MIR6848, SLC52A2, CATSPERQ, ENSG00000271698, KIFC2, ZNF250, AL158832.2, DOCK8, AL158832.1, LOC124902108, DMRT2, ENSG00000228322, RCL1, INSL4, LOC100130801, LINC01235, ENSG00000289185, AL137017.1,
FREM1, AL512643.2, TTC39B, SNAPC3, PSIP1, BNC2, SAXO1, RRAGA, ENSG00000231909, HACD4, ENSG00000215221, LINC01239, AL365204.2, IFT74, IFT74-AS1, C9orf72, RIGI, NDUFB6, SUGT1P1, TRBV20OR9-2, UBE2R2-AS1, TUBB4BP2, ENSG00000229207, RN7SKP24, DCTN3,
ENSG00000279489, ENSG00000287287, TPM2, ENSG00000223716, ENSG00000276412, TJP2, MAMDC2-AS1, SMC5, ENSG00000268364, PIGUP1, ABHD17B, C9orf85, TMC1, RORB, PCSK5, RNU6-1035P, UBQLN1-AS1, SLC28A3-AS1, AL353743.2, KIF27P2, NAA35, AL161447.2, LOC105376127, ENSG00000288968, SPIN1,
LOC124902204, MIR4289, BX470209.1, ROR2, SPTLC1, IARS1, AL390760.1, MIRLET7A1HG, FBP1, SLC35D2, AL162385.2, HEMGN, AL354726.1, TRIM14, ALDOB, ENSG00000270982, NIPSNAP3A, TMEM38B, RNA5SP293, CTNNAL1, PTPN3, ENSG00000225513, ENSG00000230185, SNX30-DT, ENSG00000271631,
RGS3, TMEM268, CNTRL, RC3H2, LHX2-AS1, WDR38, RNU4-82P, AL161731.1, ENSG00000288995, CFAP157, TTC16, PTRH1, FPGS, ST6GALNAC6, LOC124902280, SH3GLB2, DOLPP1, AL592211.2, CRAT, AL158151.4, AL353803.4, ENSG00000234789, EXOSC2, QRFP, ENSG00000226987,
FAM78A, GTF3C5, CEL, DBH, BRD3, AL669970.2, COL5A1, TMEM250, ENSG00000279813, CCDC187, NOTCH1, LINC01451, STPG3-AS1, MRPL41, LINC00685, AL732314.4, AL672277.1, FAM9B, MID1, ENSG00000291314, ARHGAP6, MSL3, TCEANC, TRAPPC2, ASB11,
CA5BP1, CTPS2, SYAP1, LINC01456, PPEF1, SMPX, ENSG00000289472, GK, ENSG00000230227, H2AL1MP, ENSG00000289570, ATP6AP2, MED14, ENSG00000234636, NDP, EFHC2, AC234772.2, ENSG00000224701, UBA1, ZNF41, SLC38A5, VN1R110P, GLOD5, GATA1, HDAC6,
GRIPAP1, TFE3, SYP-AS1, PPP1R3F, AC232271.1, ENSG00000181977, NUDT10, KANTR, AL591212.1, KDM5C, SMC1A, RIBC1, TSR2, NBDY, ASB12, ZC3H12B, ZC4H2, LAS1L, MIR223, ENSG00000226820, AR, PJA1, EDA, TEX11, RHOG2P,
OGT, LOC100129291, HDAC8, ENSG00000285547, XIST, ENSG00000278039, JPX, ENSG00000274430, ENSG00000276784, ENSG00000228492, MAGT1, LPAR4, ITM2A, FAM133A, NAP1L3, XKRX, GLA, HNRNPH2, ARMCX4, RNU6-587P, AL035427.1, AL035427.2, TCEAL5, TCEAL7, TCEAL3,
MORF4L2, ENSG00000231154, SLC25A53, COL4A5, IRS4, ACSL4, ENSG00000289365, TMEM164, SNORD96B, MIR1298, SLC6A14, WDR44, ZCCHC12, MIR766, RNF113A, NDUFA1, MCTS1, ENSG00000225689, ARHGAP36, LINC01201, ENSG00000227008, GPC3-AS1, PLAC1, CT55, ENSG00000231513,
ENSG00000252719, MIR505, MIR514B, MIR514A1, MTMR1, CD99L2, BX546450.1, RPSAP60, PNMA6F, ZFP92, ENSG00000260081, CCNQ, PNCK, ABCD1, PLXNB3, NAA10, RENBP, IKBKG, IL9R
